Organism: Homo sapiens
Source: ChEA3 tissue library, cervix
Content: genes co-expressed with the factor in samples of this tissue

Co-expressed genes (300):
MYLIP, RIPOR2, GCNT4, LRRC2, UBTFL9, PCDHGA10, NOX4, VPS41, TRIM22, PLEKHA3, RBPJ, SDC3, PRDM1, PLXNC1, ZNF747, RASSF3, SYT11, MVP, PTGIS, PCYT1B, TRIM38, IL5RA, PCDHGB6, SPATA17, CCDC69,
SYNPO2, ERO1B, SMIM14, NTAN1, RP11-43P5.1, GABBR2, FAM110B, GPRIN3, SYNE1, HSD17B11, HS3ST3B1, GRM3, GBP2, CRX, ZNF662, DOCK8, CADM1, SATB1, GNG2, SLITRK2, PAK3, RNF130, SAMD9L, EYA1, SERINC5,
GALM, SOX11, KCNMB1, RHOH, LIPH, PIK3R1, BTBD9, JAM2, SYT14, RRN3P3, CD47, MAS1, CCR6, NKAP, PTGIR, TRMT9B, APBB1IP, ZEB2, TNFSF13B, C16orf54, RPS6KA6, GPR85, DACT3, KCNJ3, TCF4,
HOOK3, SLC29A4, PTPN22, SNRNP35, RP11-38O23.4, RHOXF2B, MAF, CREBRF, SLC1A2, QPCT, HIF3A, RP11-339B9.1, RP11-503N18.5, PDGFA, RPGRIP1, CHST5, RPL21P44, SLC3A1, CR1, RASSF2, TMEM119, BOC, VCAN, YWHAQP5, GLIPR2,
MR1, MYD88, BCDIN3D, DCUN1D3, AP1S2, LDAF1, AFF2, HOXA5, DPPA4, ACVR1, RORA, NHSL2, LY9, RP11-93O17.2, ZNF414, GAS7, LILRA6, PRKAR2B, RP11-113I24.1, EMILIN2, ZSCAN2, ARID3A, SLU7, DNMT3A, KLHL33,
ERCC4, ZNF567, RP11-157G21.2, ARHGEF6, TLR4, RORB, TNRC6C, ID2, TNFSF15, TMPRSS11B, PLAAT4, YPEL5, RP11-16E23.4, CPQ, FCGRT, CTSW, DEFA1, PELI1, NAALADL2, WNT3, NTNG2, UBE2L6, RP11-217O12.1, PRELP, SCUBE2,
RBFOX3, CCDC170, CIRSR, TRIM13, PLEKHO1, TNF, KIAA0513, LILRA5, RARRES2, IGLC6, LSP1P3, OR5AC4P, OR5AK2, RP11-748L13.7, SIGLEC20P, TRAV28, USP9YP14, VNN2, OR10Q2P, OR14K1, ZNF334, UBD, IRF4, TRGVA, MAP4K1,
FNIP2, DUSP19, SCARF1, VPS26C, ALDH2, TTC39B, OTUD1, OR5AN2P, AP001342.1, ENTPD1, ACVR2A, RP11-810K23.7, SCYL3, SP110, CCDC149, SENP2, MLPH, OSTM1, SCIMP, HTR1A, ARID5B, FBXL5, IRAG2, MYOG, RP11-795J1.2,
CDH11, NUCB2, PIK3C3, TRAJ47, ZNF268, TRAJ41, RP4-673D20.5, AL137164.1, LRRC36, SAMD3, IGF1, RPS27L, HECA, ACE, CYP4V2, OR2T5, CEACAM8, RP11-416K24.1, AC006022.4, AC007253.1, AC090625.1, AC093787.1, GRPEL2P3, HLFP1, OR11K2P,
RBMY2AP, RBMY2CP, RBMY2DP, RBMY2NP, RP11-10F11.3, RP11-273P3.1, RP11-529I21.2, RPL30P16, SERF1AP1, TRMT112P5, SLC38A6, IGHV3OR16-15, LRRC74B, KRCC1, AC005255.5, OR10D5P, PHACTR1, MAN1C1, AC005042.3, RPL21P108, TPH1, EFCAB11, CTD-2210A23.1, FGF7P2, RSPH10B,
CRYAB, CTD-3187F8.6, BAZ2B, PTGER2, ARHGEF26, NEFLP1, RPL29P32, AC006466.5, OR2AS1P, OR2W5, RP1-81D8.6, RP11-622A1.1, RP11-651K21.1, RP11-719K4.3, RP11-790I12.6, RPL39P, IGKV2-18, OR6B1, RP11-98L5.5, TRAJ8, ZNF688, PPATP2, OR3A5P, RP11-97N10.1, TRAJ49,
DENND10, TLR10, TRAV5, CRB1, AC245015.1, PABPC1L2B, ZNF397, PCDH9, CSF2RB, GCNT3, NCALD, RSPH10B2, RP11-507J18.1, IGLV3-6, OR10Q1, PARD6B, SLCO5A1, PLBD1, RP11-618I10.4, TAGAP, OR5K3, GPM6A, RP11-229M1.2, MS4A2, OR8A3P

Transcription factor: NCOA1 (nuclear receptor coactivator 1)
